synovia
Homo sapiens, TISSUES (Jensen lab), knowledge channel; confidence from 1 to 5

A transparent viscid lubricating fluid secreted by a membrane of an articulation, bursa, or tendon sheath.

Identifier: BTO:0001339
Aspect: BrendaTissueOBO

Genes annotated directly: confidence 4, UniProtKB-RC (5):
SLC15A3, PLA2G2A, TIMP1, TIMP2, ACAN
